Organism: Homo sapiens
Source: DoRothEA, low-confidence levels D and E
Confidence scale: A (highest, curated) to E (lowest, predicted from motifs or co-expression)

Confidence E, positive mode of regulation (293):
TMEM212 SLC60A2 ZNF852 PHYKPL ZNF814 ABHD18 KIAA0319L PGM3 DNA2 ZNF207 LTO1 MARVELD3 RBM19 AARSD1 FAM111A STRADA SHTN1 HMGXB3 ZNF544 ADPGK ZNF107 ZFYVE27 ZNF891 PDE7A HNRNPD
ZNF841 ZNF292 ZNF445 ZFC3H1 LIMK2 MARCHF1 TMEM138 KATNIP NUP43 ARHGAP8 LMLN TMEM161B RELCH NR2C2 BCL2L15 POLR2J3 KIAA2012 TTC14 ZNF738 AP1G2 ZNF562 CATSPER2 BBS1 WDR73 SLC25A16
ZNF70 ZNF124 NCBP3 SS18L1 UNC80 ZNG1E CEPT1 DPY19L3 RDH13 SRRM2 ZNF81 ZNF774 ZNF701 EP400 RPAIN ZNF586 B3GAT2 ACSF3 FBXL8 TMEM87B APAF1 PCGF3 CYP2D6 ZNF708 ZNF8
TRMT13 ZDHHC13 SPRYD4 CA5A TSSK4 UVSSA ARFGEF3 CCNT2 ZNF839 INO80D ZNF33A VN1R1 MDM4 PPAT ZC3H8 RALGPS1 ZBTB8B ZNF556 CDRT4 MTF2 KDM4C FAM221B ATAT1 RPS6KA6 RBM39
ZNF169 ASB3 LCOR SLC33A1 OGFOD2 GCC2 SLC22A5 SLC30A7 ZNF793 ZNF506 FUBP1 SMARCAD1 HOOK3 SFT2D1 TTC13 ENTPD6 DDTL PLEKHH1 NFATC2IP UBXN4 UBE2G2 TTC17 DMTF1 ZBTB37 METTL3
TTF2 ZRANB2 ZNF655 ZNF791 ZNF611 COA1 ZNF808 ZNF700 CPSF6 ZNF195 OGT ZNF44 SH3YL1 HID1 NSD2 USP49 ZNF431 CD46 PHKA2 OTUD3 PHF20L1 KIAA1217 PSTK PNN COG2
PUS7L RASEF SERINC5 MYO6 STX18 ZNF749 EED AVL9 ZNF440 ZNF397 ETNK1 FBXO22 ZNF518A SLX4IP ATAD2B ZNF789 PTCD3 TET3 KIFC2 LARP4B NADSYN1 MAPKAPK5 GAK ZNF138 ZNF101
TMEM266 RALGAPB SREK1 INTU CASZ1 H4C16 HNRNPH1 ZNF91 ZNF736 MYO19 FANCL SPDYE5 AFDN SUPT7L RPAP2 TESMIN FAR1 SLC39A9 VPS52 MSH5 SIDT1 ATR AREL1 LRCH3 PDXDC1
GALNS MED23 SYMPK CCSER1 MYSM1 ZNF417 MAB21L3 EPM2AIP1 ZNF780B NAPEPLD GRID2IP GALNT7 ZNF552 TYW5 ZNF707 ANAPC5 NSUN3 SYCP3 TBC1D8B ZNF776 ANKHD1 AGO3 PEX26 OFD1 TRIM2
ZNF283 SCN8A PATJ SAG SPICE1 NAA35 MON2 FCSK COG3 FARP1 ARL17A L3MBTL1 MPHOSPH9 OSBPL2 EBLN2 ZKSCAN1 ACIN1 MAP3K9 UBN2 VHL ZNF675 LONP2 GTPBP10 SPG11 PRPF38B
HMGN1 NHLRC3 TSGA10 PCBD2 SETD6 TRIM52 ARHGEF38 EIF2B5 ZNF264 CHDH ZNF121 ZNF621 SYNE4 NEK8 DNAJC16 ACBD7 WDR75 ERN1 NCBP1 ZNF26 NECAP1 MOGS PLPP5 RBM28 LRIG2
C2orf68 SPDYE1 DDX55 ZNG1C KHDC4 ATG16L1 TET2 ZNF529 CCDC125 SETD4 AP1S3 TARBP1 MSI2 NPIPA7 FARP2 HELB ZKSCAN3 MROH1

Transcription factor: ZNF587 (zinc finger protein 587)
